fcgammari
Homo sapiens, Harmonizome dataset GeneRIF Biological Term Annotations

Set type: biological term
Association: gene-biological term associations from literature-supported statements describing functions of genes
Measurement: association by literature curation

Genes (17):
FCGR1A, RELA, FCGR2A, LILRB4, EPB41L2, PTPN6, PPL, CRP, ITGB3, FCGR3A, FLNA, ITGA2B, FCGR2B, APCS, IFNG, STAT1, C1QA
